# autosomal recessive congenital ichthyosis 6

Organism: Homo sapiens
Source: Alliance of Genome Resources disease annotations
Evidence codes: IAGP association of genotype and phenotype

An autosomal recessive congenital ichthyosis characterized by generalized ichthyosis, hyperkeratosis, parakeratosis and moderate acanthosis that has material basis in homozygous or compound heterozygous mutation in the NIPAL4 gene on chromosome 5q33.

Associated genes (1):
- NIPAL4 (NIPA like domain containing 4): implicated, IAGP

Identifier: DOID:0060715
Synonyms: ARCI6; autosomal recessive congenital ichthyosis, NIPAL4-related; ichthyosis, NIPAL4-related; NIPAL4-RELATED CONDITION; NIPAL4-RELATED DISORDERS
Parent terms: is a autosomal recessive congenital ichthyosis
